# lipopolysaccharide-mediated signaling pathway (GO:0031663)

Organism: Mus musculus
Source: miEAA, GO Annotations indirect mature

microRNAs (123):
mmu-miR-30c-5p, mmu-miR-126a-5p, mmu-miR-717, mmu-miR-466m-3p, mmu-miR-19b-3p, mmu-miR-155-5p, mmu-miR-130b-3p, mmu-miR-466n-3p, mmu-miR-27a-3p, mmu-miR-15a-5p, mmu-miR-467g, mmu-miR-20a-5p, mmu-miR-669f-3p, mmu-miR-17-5p, mmu-miR-871-5p, mmu-miR-466d-3p, mmu-miR-497a-5p, mmu-miR-143-3p, mmu-miR-124-3p, mmu-miR-706, mmu-miR-1198-5p, mmu-miR-511-3p, mmu-miR-1195, mmu-miR-466l-5p, mmu-miR-466g,
mmu-miR-466b-3p, mmu-miR-466p-5p, mmu-miR-709, mmu-miR-741-3p, mmu-miR-425-5p, mmu-miR-466c-3p, mmu-miR-181a-5p, mmu-miR-19a-3p, mmu-miR-10b-5p, mmu-let-7b-5p, mmu-miR-31-5p, mmu-miR-298-5p, mmu-miR-3089-5p, mmu-miR-544-5p, mmu-miR-214-3p, mmu-miR-146a-3p, mmu-miR-342-5p, mmu-miR-3097-3p, mmu-let-7e-5p, mmu-miR-3057-3p, mmu-miR-466a-5p, mmu-miR-351-5p, mmu-miR-136-5p, mmu-miR-3102-3p, mmu-miR-10a-5p,
mmu-miR-30e-5p, mmu-miR-467f, mmu-miR-141-3p, mmu-miR-296-3p, mmu-miR-203-3p, mmu-miR-297b-3p, mmu-miR-466e-5p, mmu-miR-466k, mmu-miR-3097-5p, mmu-miR-466i-5p, mmu-miR-30a-5p, mmu-miR-125a-5p, mmu-miR-875-5p, mmu-miR-1187, mmu-miR-509-5p, mmu-miR-29b-1-5p, mmu-miR-503-5p, mmu-miR-145a-5p, mmu-miR-126a-3p, mmu-miR-466e-3p, mmu-miR-466d-5p, mmu-miR-669m-3p, mmu-miR-1907, mmu-miR-23a-3p, mmu-miR-106b-5p,
mmu-miR-3098-3p, mmu-miR-466l-3p, mmu-miR-1b-5p, mmu-miR-26a-5p, mmu-miR-322-5p, mmu-miR-150-5p, mmu-miR-712-5p, mmu-miR-466o-3p, mmu-miR-125b-5p, mmu-miR-466a-3p, mmu-miR-340-5p, mmu-miR-199a-3p, mmu-miR-149-5p, mmu-miR-3473d, mmu-miR-182-5p, mmu-miR-378a-3p, mmu-miR-188-3p, mmu-miR-24-3p, mmu-miR-466p-3p, mmu-miR-122-5p, mmu-miR-146a-5p, mmu-miR-181b-5p, mmu-miR-1904, mmu-miR-30d-5p, mmu-miR-200b-3p,
mmu-miR-129-5p, mmu-miR-101a-3p, mmu-miR-200c-3p, mmu-miR-30b-5p, mmu-miR-339-5p, mmu-miR-450b-5p, mmu-miR-3082-3p, mmu-miR-541-5p, mmu-miR-15b-5p, mmu-miR-195a-5p, mmu-miR-29b-2-5p, mmu-miR-3082-5p, mmu-miR-544-3p, mmu-miR-324-3p, mmu-miR-3059-5p, mmu-miR-674-5p, mmu-miR-466f-3p, mmu-miR-142a-3p, mmu-miR-144-3p, mmu-miR-16-5p, mmu-miR-489-3p, mmu-miR-34a-5p, mmu-miR-33-5p
